Regulator: Hmg20b (high mobility group 20B)
Species: Mus musculus
Database: RegNetwork

Targets (6):
- Phf21a (PHD finger protein 21A)
- Rcor1 (REST corepressor 1)
- Traf1 (TNF receptor-associated factor 1)
- Gfi1b (growth factor independent 1B)
- Rnf2 (ring finger protein 2)
- Brca2 (breast cancer 2, early onset)
